# neural tube development

Organism: Homo sapiens
Source: Harmonizome dataset GO Biological Process Annotations 2025
Set type: biological process
Association: gene-biological process associations from curated gene annotations
Measurement: association by literature curation

The process whose specific outcome is the progression of the neural tube over time, from its formation to the mature structure. The mature structure of the neural tube exists when the tube has been segmented into the forebrain, midbrain, hindbrain and spinal cord regions. In addition neural crest has budded away from the epithelium. (Gene Ontology, GO_0021915)

Genes (18):
- ALDH1A2 (aldehyde dehydrogenase 1 family member A2)
- ARL13B (ARF like GTPase 13B)
- DACT1 (dishevelled binding antagonist of beta catenin 1)
- DVL1 (dishevelled segment polarity protein 1)
- FUZ (fuzzy planar cell polarity protein)
- GRHL2 (grainyhead like transcription factor 2)
- HES5 (hes family bHLH transcription factor 5)
- INTU (inturned planar cell polarity protein)
- PKD1 (polycystin 1, transient receptor potential channel interacting)
- PRKD2 (protein kinase D2)
- PROX1 (prospero homeobox 1)
- PTCH1 (patched 1)
- SLC39A12 (solute carrier family 39 member 12)
- STIL (STIL centriolar assembly protein)
- TGFB1 (transforming growth factor beta 1)
- TRIM71 (tripartite motif containing 71)
- WDPCP (WD repeat containing planar cell polarity effector)
- ZNF358 (zinc finger protein 358)

Link: http://amigo.geneontology.org/amigo/term/GO:0021915
